Factor: Sox9 (SRY (sex determining region Y)-box 9)
Species: Mus musculus
Database: ChIP-Atlas target genes
Method: ChIP-seq peaks within 5 kb of the transcription start site, averaged over public experiments; at most 1,000 genes are listed

Genes ranked by mean peak score (1000):
Tcstv3 Cldn34d Brox Aida Kpna1 Tjp3 Pip5k1c Oga Tmem125 Kmt2a T2 Iqch Aagab Cmc2 Cenpn Lrpprc Phrf1 Fam53c Prkdc Calm3 Flcn Cnot6 Ptcd2 Mrps27 Gipc1
Il31ra Mia2 Wwox Cdiptos Cdipt Rita1 Ddx54 Por Ppm1l Denr Slbp Ccdc85c Git2 Ankrd13a Mcm4 Jag2 Taf15 Rpl22 Sspn Arrdc4 Septin11 Asmt Tigd5 Eef1d Gnai2
Akirin1 Dut Asah1 Myh14 Rmnd5a Atg101 Prdm10 Cenpu Sash1 Fus Prox2 Ndufb1 Cpsf2 Arid4a Or6c213 Aldh4a1 Cln8 Ptov1 Hdac2 Ift27 Kctd2 Atp5pd Atg12 Ap3s1 Bmal1
Tmem260 Abhd6 Ndst2 Hyal2 Uqcrh Lrrc41 Psip1 Uchl3 Ptcd3 Polr1a Dohh Tada3 Arpc4 Prkci Noct Eapp Galnt10 Ptdss1 Mterf3 Madd Mlst8 Eif3b Nol8 Cenpp Eed
Tex14 Rpn2 Mroh8 Cenpe Slc35g3 Polr2a Cbr3 Ss18 Bcl6 BC005537 Dnmt1 Wdr77 Atp5pb Atrnl1 Gnb2 Lsg1 Sod2 Sp2 Ube2b Cdkl3 Junb H2-DMa Brd2 Rtn3 Polg
Itgb4 G3bp1 Paxip1 Dlst Pknox1 Pik3r3 Raly Wasl Oasl1 Myl12a Mtf2 Flad1 Zfp143 Mat2a Tst Mpst Fbxo33 Uros Bccip Rps29 Mtmr14 Cul2 Srek1ip1 Cwc27 Diaph1
Vmn2r102 Smc3 Map7d1 Cltc Bzw1 Sharpin Maf1 Wdr97 Robo1 Cd164 Ajuba Fam20b Fgd4 Ankrd54 Oxr1 Dot1l Rps27l Dhrs3 Trir Get3 Ppp1r13l Sec14l1 Dgat2 Xpc Lsm3
Rfx1 Qrich1 Ly6g6f Abhd16a Ska2 Prr11 Paip2b Zfp219 Tmem253 Pa2g4 Abhd2 Pkia Srxn1 Hexim2 Rpl19 Rhbdd3 Ewsr1 Cacnb1 Slc35e2 Cdk12 Rbm25 Proser1 Nhlrc3 Srsf7 Polr1g
Mfsd8 Selenow Tspan4 Polr2l Hjurp A730008H23Rik Nphp4 Kcnab2 Zfp869 Smg9 Nemf Znhit1 Plod3 Dpp9 Hnrnpc Lrrc56 Hras Akt2 Cdca7l Rab5b Spsb3 Nubp2 Ap2m1 Crebzf Dolpp1
Tmem41b Mtss2 Eif2ak3 Calml3 Pfdn4 Inka1 Rnasek Bacc1 Cnot1 Fanci Tepsin Ndufaf8 Atp6v0c Taf12 Osbp Bzw2 Ankmy2 Atp5f1b Top2a Fbxl14 Fam227b Dtwd1 Phlda3 Tmem250 Fam227a
Cby1 Cdt1 Igsf8 Arhgef1 Per2 Gm5165 H3c15 H3c14 H2ac19 H2ac18 Sp1 Tom1 Rab33b Tjp2 Ap3m2 Tcp11l2 Hrc Abhd18 Frat2 Wasf1 Cdc40 Dnajc16 Casp9 Rnf5 Agpat1
Slc39a3 Mvk Mmab Tbck Aimp1 Cic Mmp15 Traf2 Susd6 Pole3 Dynlt2a2 Dynlt2a3 Alad 4933430I17Rik Yif1b Tle3 Rab11b Trappc9 Ctnnb1 Bcl9l Nme1 Stip1 Camta1 Zfp821 Ubr4
Mblac1 Get4 Slc35b1 Ccser2 Cct8 Arl2 Gtf2a1 Uvssa Tnrc6b Nmral1 Prr19 Pafah1b3 Tcte3 Slc14a2 Ephb2 Atg16l2 Slc30a5 Chmp7 Zxdc Tbc1d17 Akt1s1 Ints10 Mrpl21 Ighmbp2 Ube2c
Cfap20 Ankhd1 Frmd6 Dnm2 Rbbp6 Htra2 Dqx1 Them6 Stat3 Frat1 Bbs2 Nt5c3 Rbm39 Limch1 Lfng Sema3b Ermardl2 Rpl27 Ilf2 1700016H13Rik Ints4 Styxl1 Mdh2 Fkbp3 Fancm
Ermard Nuf2 Mapkapk5 Gatad2a Isy1 Fdft1 Cspp1 Cops5 Tmem218 Smim17 Taf9 Rad17 Myadm Ak6 Angptl4 Spty2d1 Chordc1 Mtch2 Tob1 Ddx41 Birc2 Lrch4 Fbxo24 Mapk8ip1 Magi1
Fchsd2 Trip10 Khsrp Gpr108 Tpt1 Prkaca Mrpl30 Mitd1 Wdfy2 Utp3 Plekha1 Get1 Tecpr1 Plekhb1 Tcerg1 Rusc2 Rarg Ss18l2 Opa1 Mis12 Fnbp1 Derl2 Gfra4 Tmem107 Hexim1
Nfatc2ip Sncg Mmrn2 Ermardl1 Kremen1 Pip4k2b Mrps11 Mrpl46 Zscan25 Cct5 Atpsckmt Clic4 Tubb4b Gramd1b Fam149b Ecd Glrx5 Cnot3 Tcf3 Ttc14 Limk2 Zfp607b Txnip Sfi1 Rgs3
Frmd4b Faf1 Gopc Esyt2 Oprd1 Kpnb1 Nudt2 Kif24 Med6 Zfp24 Tomm40 Snrpc Zswim4 Zfp687 Kifap3 Niban2 Palb2 Dctn5 Uqcc5 Nt5dc2 Hmgcs1 Nabp1 Armc1 Psmd3 Rps12
H4c3 H1f6 Utp18 Tsga10 Mbtd1 Actr3 Dffb Cep104 Usp20 BC005624 Sema3f Catsperh Hes6 Rbbp9 Calm1 Ttll7 Gtf2f1 Dnaaf10 Pno1 Rab4b Mia Zfand3 Pan2 H3f3b Stk32c
Inip Aard Nectin3 Kmt5c Cactin Ttc41 Hsp90b1 Plekha7 Trim41 Rbm5 Sigmar1 Nup107 Mapk14 Klhl21 Prpf40a Dgat1 Arl6ip6 Rer1 Morn1 Tfg Ccnt2 Kctd14 Kansl3 Fer1l5 Iqcn
AW549877 Rps3a1 Nfat5 Zcchc14 Samd4b Gmfg Crtc1 Zfp526 Egr2 Dedd2 Eps15 Nup133 Srm Aig1 Fitm2 Nacc2 Map3k7 Hspa4 Zfp654 Cggbp1 Ngdn Slc26a8 Cyth1 Lamp1 Bricd5
Fbxw7 Vta1 2900026A02Rik Spink5 Spdye4b Rbak Gpn3 Fam216a Pip4p1 Ist1 Evpl Grb2 Fstl3 Pin1 Bmf Rel Baz2a Hdac1 Kpna3 Pop7 Rab28 Eif4a3 Lig4 Abhd13 Sde2
Sgms1 Ifna13 Zfp574 Grik5 Gale Ap2a1 Arhgef4 Xrcc1 Pinlyp Uqcrq Gdf9 Zfp385b Slc9d1 Dcun1d2 Rgl2 Ltbp1 Abcf2 Chlsn Dap3 Cipc Supv3l1 Copz1 Ube2d3 Rpl3 Gorasp2
Mef2a Glce Zfat Bod1l Eif4e Ift140 Cramp1 Anln Matcap2 Poc5 Wdr27 1600012H06Rik Ubald2 Fam3c Ttll5 Rlbp1 Erg28 Arhgap11a Zbtb40 Mideas Rps7 Lemd1 Zc3h18 Arf2 Meis1
Rasip1 Mob1a Chchd2 Hnrnpa2b1 Cbx3 Ppp4r3b Rnf7 Apobec2 Tmcc3 Oacyl Sema4d Hbp1 Aebp2 Mettl25 Hr Ensa Ccdc59 Xpnpep3 St13 Jund Colgalt1 Dhx32 Sack1b Ltbp4 Spc25
G6pc2 Fdxr Zfyve21 Xrcc3 Ssrp1 P2rx3 Sacm1l Rbbp5 Npc2 Isca2 Kcnn1 Cep63 Anapc13 Slc33a1 Mdm2 Gpatch8 Rap2a Malt1 Adnp Nr6a1 Haspin Usp12 P4hb Cdca8 Airim
Cfap298 Rab6a Dcp1a Atf7 Nlk Zfpl1 Cdca5 Tmem198b Ep400 Dnajc14 Yars1 S100pbp Pias4 Pex3 Pdcd4 Adat2 Dab1 Arl15 Slc2a9 Med23 Fra10ac1 Banp Myl12b Irf2bp2 Rps6ka5
Man1b1 Rwdd1 Galnt9 Wasf2 Nup54 Birc5 Aph1b Ap1g1 Nrbf2 Timm13 Usp1 Smarcal1 Katnb1 H2bc24 H2bc23 H2ac24 H2ac23 Ube2j2 Cebpa Kansl2 Med17 Mknk2 Txnl4b Dhx38 Ptpn14
Atp5mc1 Kdsr Cdc25c Ss18l1 Psma7 Dnajb4 Pmepa1 Kifc5b Ttll10 Cpsf1 Vps26c Psmd5 Cutal Srgap2 Fam72a Rab21 Hspa5 Ireb2 Nomo1 Abcc6 Cox18 Dhx33 Jpt2 Klf7 Kbtbd3
Aasdhppt Arid3b Zmynd8 Naa35 Nol6 Stx16 Spring1 Rnft2 Slc25a25 Clptm1 Vwa1 Mafa Rab40c Rtkn Smim38 Srd5a1 Nsun2 Tacc1 Eif5 Ssbp2 Snrnp200 Abtb3 1810024B03Rik Ier5 Ube2f
Jun Sh3gl1 Chaf1a Rbx1 Rad23b Gm51425 Ndufs7 Ric8b Nlrp10 Eif3f Smim14 Tubg1 Retreg3 Cst6 Clasp2 Saysd1 Cirbp Cwc22 Mllt11 Cdc42se1 Rin2 Plekhh2 Vapa Tut7 Lsr
Fam187b Tex2 Pradc1 Cct7 Tmed2 Rps19 Ier5l Yipf2 Timm29 Thap12 Trib1 Calr Sun1 Commd1 Usp53 Smc6 Gen1 Ppat Paics Stt3a Nedd4 Unkl Ubald1 Mindy2 BC003965
Fem1b Adamts19 Psmb2 Wdr36 Lancl2 Ufl1 Gm3739 Khdrbs1 Sh2d5 Mrpl1 Cdk11b Ddx20 Otud6b Mtres1 C1d Ppp2r5a Mrpl44 Hnrnpl Stag1 Setd3 Mbnl2 Ccnk Atp8a1 Atp10a Ing1
Atf2 Cacybp Supt4a Ggct Upf1 Nvl Plag1 Fubp1 Dst Chmp5 Bag1 Slc60a2b Gas1 Ppwd1 Cenpk Atg2a Lsm14b Kat6b Eea1 Dbp Ca11 Sel1l Phf12 Oat Tram1
Parp6 Nudt9 2310057M21Rik Hdlbp Epg5 Psmb3 Pcgf2 Rtn2 Kif13b H4c18 Dsg2 Ccdc126 Ppp3cb Slc25a42 Dlc1 Herc2 Aff1 Ablim1 Sema4b Polr3g Mblac2 Fam89a Arid1a Map3k5 Ccna2
P4ha1 Rab5if Clptm1l Scamp1 Myh10 Col27a1 Poldip3 Krr1 Mtmr2 Ddost Megf8 Abtb2 Smg8 Cnot11 Brpf1 Galk2 Cops2 Zfp646 Spns2 Pnn Map3k14 Uspl1 Slc3a2 Cnnm3 Nhsl3
Septin7 Gpr84 Fam76a Uvrag Rap2b Mrps31 Csnk1g2 Ahctf1 Sphk2 Rpl18 Sack1e Dnajb1 Agpat5 Slc25a32 Dcaf13 Zbtb5 Tmem19 Spa17 Siae Diras2 Pxk Ifnar1 Cyth2 Slc39a13 Serpinb5
Pdik1l Ampd3 Dhx8 Gmfb Cops8 Ptcd1 Dynll1 Cpsf4 Tars1 Dcaf7 Trrap Srsf1 Gjc3 Wdr43 Prcc Id2 Dnajb9 Zfp513 Duxf4 Fer Eif1 Rpl38 Tnp2 Socs1 Oaz1
Nup50 Nufip1 Gpalpp1 Timeless Nsfl1c Taf4b Ppp1cb Mtmr6 Xab2 Pet100 Pcp2 Fzd2 Setx Pabpc4 Rad51ap1 Ferry3 Sh2d4b Pdap1 Bud31 Ctnna1 Exosc5 Bckdha Stxbp4 Ddx18 Cox11
Arl6ip5 Mmaa Rptor Fbxo9 Cilk1 Polr3f Dzank1 Ncaph Tedc1 Nudcd2 Hmmr Crip1 Tsc22d1 Crybg1 Tcam1 Smarcd2 Plekhf2 Dock8 Fam204a Evi5l Srp19 Zfp668 Gfpt1 Mgrn1 Pygo2
